# Epo (erythropoietin)

Organism: Mus musculus
Source: TFLink, small-scale evidence

Targets (2):
- Ccm2 (cerebral cavernous malformation 2): inferred by curator [TRRUST]; PMID 8605875, 29087512
- Osm (oncostatin M): inferred by curator [TRRUST]; PMID 8605875, 29087512
